positive regulation of telomere maintenance via telomere lengthening
Sus scrofa, Gene Ontology annotations

Any process that activates or increases the frequency, rate or extent of telomere maintenance via telomere lengthening.

Identifier: GO:1904358
Synonyms: up regulation of telomere maintenance via telomere lengthening; up-regulation of telomere maintenance via telomere lengthening; upregulation of telomere maintenance via telomere lengthening
Parent terms: is a positive regulation of telomere maintenance; is a regulation of telomere maintenance via telomere lengthening
Regulates: positively regulates telomere maintenance via telomere lengthening
Child terms with annotated genes: positive regulation of telomere maintenance via telomerase (7)
Aspect: biological process
Evidence codes: IBA biological aspect of ancestor; IEA electronic annotation

Genes annotated directly (3):
- ATM (ATM serine/threonine kinase): involved in, IBA; IEA
- RTEL1 (regulator of telomere elongation helicase 1): involved in, IEA
- TNKS (tankyrase): involved in, IEA

Further genes annotated to more specific terms (5):
- FBXO4 (F-box protein 4)
- HNRNPA1 (heterogeneous nuclear ribonucleoprotein A1)
- PARN (poly(A)-specific ribonuclease)
- POT1 (protection of telomeres 1)
- PTGES3 (prostaglandin E synthase 3)
